GOBP_REGULATION_OF_CHROMATIN_ORGANIZATION
Mus musculus, MSigDB 2026.2.Mm, GO biological process

regulation of chromatin organization

Exact source: GO:1902275

Members (34):
5430402P08Rik Asb7 Baz1a Cdk1 Cdk2 Cfdp1 Dnmt3l Elane Epc1 Eri1 Eri2 Eri3 Hnrnpu Ing3 Kat5 Kdm1a Kmt2a L3mbtl3 Lsm11 Mki67 Mllt3 Padi4 Pax7 Phf2 Phf8
Rlf Samd1 Setd1a Setd5 Ssrp1 Tal1 Tlk1 Tlk2 Tpr
